Organism: Homo sapiens
Source: Harmonizome dataset HPO Gene-Disease Associations
Set type: phenotype
Association: gene-phenotype associations by mapping disease genes to disease phenotypes
Measurement: association by data aggregation

Genes (33):
- BMPER (BMP binding endothelial regulator)
- COL11A1 (collagen type XI alpha 1 chain)
- COL11A2 (collagen type XI alpha 2 chain)
- COL2A1 (collagen type II alpha 1 chain)
- CYP27B1 (cytochrome P450 family 27 subfamily B member 1)
- FLNA (filamin A)
- G6PC1 (glucose-6-phosphatase catalytic subunit 1)
- GBA1 (glucosylceramidase beta 1)
- GNE (glucosamine (UDP-N-acetyl)-2-epimerase/N-acetylmannosamine kinase)
- GNPTAB (N-acetylglucosamine-1-phosphate transferase subunits alpha and beta)
- IFT122 (intraflagellar transport 122)
- INPPL1 (inositol polyphosphate phosphatase like 1)
- INSR (insulin receptor)
- KRT18 (keratin 18)
- KRT8 (keratin 8)
- LIPA (lipase A, lysosomal acid type)
- MNX1 (motor neuron and pancreas homeobox 1)
- NPHS1 (NPHS1 adhesion molecule, nephrin)
- PAX8 (paired box 8)
- POLG (DNA polymerase gamma, catalytic subunit)
- PRKCSH (PRKCSH beta subunit of glucosidase II)
- SEC63 (SEC63 protein translocation regulator)
- SLC26A2 (solute carrier family 26 member 2)
- SLC26A3 (solute carrier family 26 member 3)
- SLC2A2 (solute carrier family 2 member 2)
- SLC37A4 (solute carrier family 37 member 4)
- SLC5A1 (solute carrier family 5 member 1)
- SMPD1 (sphingomyelin phosphodiesterase 1)
- SPINT2 (serine peptidase inhibitor, Kunitz type 2)
- TRIP11 (thyroid hormone receptor interactor 11)
- TRMU (tRNA mitochondrial 2-thiouridylase)
- VDR (vitamin D receptor)
- ZEB2 (zinc finger E-box binding homeobox 2)

Gene list: abdominal distention
Distention of the abdomen. (Human Phenotype Ontology, HP_0003270)
Link: http://compbio.charite.de/hpoweb/showterm?id=HP:0003270
